Organism: Homo sapiens
Source: TFLink, small- and large-scale evidence (part 3 of 4)

Targets, continued:
MRPL54, MRPL55, MRPL57, MRPL58, MRPL9, MRPS10, MRPS11, MRPS12, MRPS14, MRPS15, MRPS16, MRPS17, MRPS18A, MRPS18B, MRPS18C, MRPS2, MRPS21, MRPS22, MRPS23, MRPS24, MRPS25, MRPS26, MRPS27, MRPS28, MRPS30,
MRPS31, MRPS33, MRPS34, MRPS35, MRPS5, MRPS6, MRPS7, MRPS9, MRRF, MRS2, MRTFA, MRTFB, MRTO4, MS4A14, MS4A7, MSANTD2, MSANTD3, MSANTD4, MSC, MSH2, MSH3, MSH5, MSH6, MSI1, MSI2,
MSL1, MSL2, MSL3, MSLNL, MSMO1, MSMP, MSN, MSR1, MSRB1, MSS51, MST1, MST1R, MSTO1, MT-CYB, MT-ND1, MT-ND2, MT-ND3, MT-ND4, MT-ND4L, MT-ND5, MT-ND6, MT1A, MT1E, MT1F, MT1G,
MT1H, MT1X, MT2A, MT3, MTA1, MTA2, MTA3, MTAP, MTARC2, MTBP, MTCH1, MTCH2, MTCL1, MTCL2, MTCL3, MTCP1, MTDH, MTERF1, MTERF2, MTERF3, MTERF4, MTF1, MTF2, MTFMT, MTFP1,
MTFR1, MTFR1L, MTFR2, MTG1, MTG2, MTHFD1, MTHFD1L, MTHFD2, MTHFD2L, MTHFR, MTHFS, MTHFSD, MTIF2, MTIF3, MTLN, MTM1, MTMR10, MTMR11, MTMR12, MTMR14, MTMR2, MTMR3, MTMR4, MTMR8, MTMR9,
MTNAP1, MTO1, MTOR, MTPAP, MTPN, MTR, MTRES1, MTREX, MTRF1, MTRF1L, MTRFR, MTRNR2L1, MTRR, MTSS1, MTTP, MTURN, MTUS1, MTX1, MTX2, MTX3, MUC1, MUC12, MUC13, MUC15, MUC19,
MUC20, MUC3A, MUC4, MUC6, MUCL1, MUCL3, MUL1, MUS81, MUTYH, MVB12A, MVB12B, MVD, MVK, MVP, MX1, MX2, MXD1, MXD3, MXD4, MXI1, MXRA7, MXRA8, MYADM, MYB, MYBBP1A,
MYBL1, MYBL2, MYBPC2, MYBPH, MYC, MYCBP, MYCBP2, MYCBPAP, MYCL, MYCN, MYD88, MYDGF, MYEF2, MYEOV, MYG1, MYH10, MYH14, MYH9, MYL1, MYL11, MYL12A, MYL12B, MYL5, MYL6, MYL6B,
MYLIP, MYLK, MYLK3, MYMX, MYNN, MYO10, MYO15A, MYO15B, MYO16, MYO18A, MYO18B, MYO19, MYO1A, MYO1B, MYO1C, MYO1D, MYO1E, MYO1F, MYO1G, MYO3A, MYO5A, MYO5B, MYO5C, MYO6, MYO7A,
MYO7B, MYO9A, MYO9B, MYOF, MYOG, MYOM1, MYOM2, MYOM3, MYORG, MYOT, MYPOP, MYRF, MYRIP, MYT1L, MYZAP, MZB1, MZF1, MZT1, MZT2A, MZT2B, N4BP1, N4BP2, N4BP2L1, N4BP2L2, N4BP3,
NAA10, NAA15, NAA16, NAA20, NAA25, NAA30, NAA35, NAA38, NAA40, NAA50, NAA60, NAA80, NAAA, NAALADL1, NAALADL2, NAB1, NAB2, NABP1, NABP2, NACA, NACAD, NACC1, NACC2, NADK, NADK2,
NADSYN1, NAE1, NAF1, NAGA, NAGK, NAGLU, NAGPA, NAGS, NAIF1, NALF1, NAMPT, NANOS1, NANOS3, NANP, NANS, NAP1L1, NAP1L3, NAP1L4, NAPA, NAPB, NAPEPLD, NAPG, NAPRT, NAPSA, NARF,
NARS1, NARS2, NASP, NAT1, NAT10, NAT14, NAT16, NAT9, NATD1, NAV1, NAV2, NAV3, NAXD, NAXE, NBAS, NBDY, NBEA, NBEAL1, NBEAL2, NBL1, NBN, NBPF1, NBPF11, NBPF12, NBPF15,
NBPF19, NBPF26, NBPF3, NBR1, NCALD, NCAM1, NCAM2, NCAPD2, NCAPD3, NCAPG, NCAPG2, NCAPH, NCAPH2, NCBP1, NCBP2, NCBP2AS2, NCBP2L, NCBP3, NCCRP1, NCDN, NCEH1, NCF2, NCF4, NCK1, NCK2,
NCKAP1, NCKAP1L, NCKAP5L, NCKIPSD, NCLN, NCOA1, NCOA2, NCOA3, NCOA4, NCOA5, NCOA6, NCOA7, NCOR1, NCOR2, NCR2, NCR3, NCR3LG1, NCSTN, NDC1, NDC80, NDE1, NDEL1, NDFIP1, NDFIP2, NDNF,
NDOR1, NDRG1, NDRG2, NDRG3, NDRG4, NDST2, NDST3, NDUFA1, NDUFA10, NDUFA11, NDUFA12, NDUFA13, NDUFA2, NDUFA3, NDUFA5, NDUFA6, NDUFA7, NDUFA8, NDUFA9, NDUFAB1, NDUFAF1, NDUFAF3, NDUFAF4, NDUFAF5, NDUFAF6,
NDUFAF7, NDUFAF8, NDUFB1, NDUFB10, NDUFB11, NDUFB2, NDUFB3, NDUFB4, NDUFB5, NDUFB6, NDUFB7, NDUFB8, NDUFB9, NDUFC1, NDUFC2, NDUFC2-KCTD14, NDUFS1, NDUFS2, NDUFS3, NDUFS5, NDUFS6, NDUFS7, NDUFS8, NDUFV1, NDUFV2,
NDUFV3, NEB, NEBL, NECAB2, NECAB3, NECAP1, NECAP2, NECTIN1, NECTIN2, NECTIN3, NEDD1, NEDD4, NEDD4L, NEDD8, NEDD8-MDP1, NEDD9, NEFL, NEFM, NEGR1, NEIL1, NEIL2, NEIL3, NEK1, NEK10, NEK11,
NEK2, NEK4, NEK5, NEK6, NEK7, NEK8, NEK9, NELFA, NELFB, NELFCD, NELFE, NELL2, NEMF, NEMP1, NEMP2, NENF, NEO1, NES, NET1, NETO2, NEU1, NEU3, NEURL1, NEURL1B, NEURL2,
NEURL3, NEURL4, NEUROG3, NEXN, NF1, NF2, NFASC, NFAT5, NFATC1, NFATC2, NFATC2IP, NFATC3, NFATC4, NFE2, NFE2L1, NFE2L2, NFE2L3, NFIA, NFIB, NFIC, NFIL3, NFIX, NFKB1, NFKB2, NFKBIA,
NFKBIB, NFKBID, NFKBIE, NFKBIL1, NFKBIZ, NFRKB, NFS1, NFU1, NFX1, NFXL1, NFYA, NFYB, NFYC, NGDN, NGF, NGFR, NGLY1, NGRN, NHEJ1, NHERF1, NHERF2, NHLRC1, NHLRC2, NHLRC3, NHLRC4,
NHP2, NHSL1, NIBAN1, NIBAN2, NIBAN3, NICN1, NICOL1, NID1, NID2, NIF3L1, NIFK, NIM1K, NIN, NINJ1, NINJ2, NIP7, NIPA1, NIPA2, NIPAL1, NIPAL2, NIPAL3, NIPAL4, NIPBL, NIPSNAP1, NIPSNAP2,
NIPSNAP3A, NIPSNAP3B, NISCH, NIT1, NIT2, NKAIN1, NKAIN3, NKAIN4, NKAP, NKAPD1, NKD1, NKG7, NKIRAS1, NKIRAS2, NKPD1, NKRF, NKTR, NKX2-1, NKX2-2, NKX2-5, NKX2-6, NKX3-1, NKX3-2, NKX6-1, NLE1,
NLGN1, NLGN2, NLGN4X, NLK, NLN, NLRC3, NLRC5, NLRP1, NLRP2, NLRP3, NLRP6, NLRX1, NMB, NMBR, NMD3, NME1, NME2, NME3, NME6, NME7, NME9, NMI, NMNAT1, NMNAT3, NMRAL1,
NMRK1, NMT1, NMT2, NMU, NMUR1, NNAT, NNMT, NNT, NOA1, NOAZFP, NOB1, NOC2L, NOC3L, NOC4L, NOCT, NOD1, NOD2, NOG, NOL10, NOL11, NOL12, NOL3, NOL4, NOL4L, NOL6,
NOL7, NOL8, NOL9, NOLC1, NOM1, NOMO2, NONO, NOP10, NOP14, NOP16, NOP2, NOP53, NOP56, NOP58, NOP9, NOPCHAP1, NOS1AP, NOS3, NOSIP, NOTCH1, NOTCH2, NOTCH2NLA, NOTCH4, NOTUM, NOVA1,
NOX4, NOXA1, NOXO1, NPAS1, NPAS2, NPAS3, NPAS4, NPAT, NPC1, NPC2, NPDC1, NPEPL1, NPEPPS, NPFF, NPHP1, NPHP3, NPHP4, NPHS1, NPHS2, NPIPB2, NPL, NPLOC4, NPM1, NPM2, NPM3,
NPNT, NPPB, NPPC, NPR1, NPR3, NPRL2, NPRL3, NPTN, NPTX1, NPTXR, NPVF, NPW, NPY2R, NPY5R, NQO2, NR1D1, NR1D2, NR1H2, NR1H3, NR1I2, NR2C1, NR2C2, NR2C2AP, NR2E1, NR2F2,
NR2F6, NR3C1, NR3C2, NR4A1, NR4A2, NR4A3, NR5A2, NR6A1, NRARP, NRAS, NRBF2, NRBP1, NRBP2, NRCAM, NRDC, NRDE2, NREP, NRF1, NRG1, NRG2, NRG3, NRG4, NRGN, NRIP1, NRIP3,
NRK, NRL, NRN1, NRN1L, NRP1, NRP2, NRROS, NRSN2, NRXN1, NRXN2, NRXN3, NSA2, NSD1, NSD2, NSD3, NSFL1C, NSG1, NSL1, NSMAF, NSMCE1, NSMCE2, NSMCE3, NSMCE4A, NSMF, NSRP1,
NSUN2, NSUN3, NSUN4, NSUN5, NSUN6, NSUN7, NT5C, NT5C1A, NT5C2, NT5C3A, NT5C3B, NT5DC1, NT5DC2, NT5DC3, NT5DC4, NT5E, NT5M, NTAN1, NTAQ1, NTF3, NTHL1, NTMT1, NTN1, NTN3, NTNG1,
NTNG2, NTPCR, NTRK1, NTRK2, NUB1, NUBP1, NUBP2, NUBPL, NUCB1, NUCB2, NUCKS1, NUCLEOLIN, NUDC, NUDCD1, NUDCD2, NUDCD3, NUDT1, NUDT11, NUDT12, NUDT13, NUDT14, NUDT15, NUDT16, NUDT16L1, NUDT17,
NUDT18, NUDT19, NUDT2, NUDT21, NUDT22, NUDT3, NUDT4, NUDT4B, NUDT5, NUDT6, NUDT7, NUDT8, NUDT9, NUF2, NUFIP1, NUFIP2, NUMA1, NUMB, NUMBL, NUP107, NUP133, NUP153, NUP155, NUP160, NUP188,
NUP205, NUP210, NUP214, NUP35, NUP37, NUP42, NUP43, NUP50, NUP54, NUP58, NUP62, NUP85, NUP88, NUP93, NUP98, NUS1, NUSAP1, NUTF2, NUTM1, NVL, NXF1, NXN, NXNL2, NXPE1, NXPE3,
NXPH3, NXPH4, NXT1, NYAP1, OARD1, OAS1, OAS2, OAS3, OASL, OAT, OAZ1, OAZ2, OAZ3, OBI1, OBSCN, OBSCN-AS1, OBSL1, OCC1, OCEL1, OCIAD1, OCIAD2, OCRL, ODAD1, ODAD3, ODAD4,
ODAPH, ODC1, ODF1, ODF2, ODF2L, ODF4, ODR4, OFCC1, OFD1, OGA, OGDH, OGFOD1, OGFOD2, OGFOD3, OGFR, OGFRL1, OGG1, OGT, OIP5, OLA1, OLAH, OLFM1, OLFM2, OLFML2A, OLFML2B,
OLIG1, OLIG3, OLR1, OMA1, ONECUT1, ONECUT2, OPA1, OPA3, OPCML, OPLAH, OPN1SW, OPN3, OPN5, OPRL1, OPTC, OPTN, OR10A2, OR10C1, OR10H4, OR10J1, OR10R2, OR10W1, OR12D3, OR13A1, OR13C2,
OR14C36, OR2A14, OR2A2, OR2AG2, OR2AJ1, OR2B6, OR2H1, OR2I1, OR2T4, OR2V2, OR4A15, OR4D9, OR4F15, OR4F6, OR4K14, OR4K15, OR4K5, OR51B6, OR51D1, OR52M1, OR5A1, OR5D3, OR5I1, OR6C4, OR6C6,
OR6K6, OR6N1, OR6X1, OR7G1, OR9A4, ORAI1, ORAI2, ORAI3, ORC1, ORC2, ORC3, ORC4, ORC5, ORC6, ORMDL1, ORMDL2, ORMDL3, OS9, OSBP, OSBP2, OSBPL10, OSBPL11, OSBPL1A, OSBPL2, OSBPL3,
OSBPL5, OSBPL6, OSBPL7, OSBPL8, OSBPL9, OSCAR, OSCP1, OSER1, OSGEP, OSGEPL1, OSGIN1, OSGIN2, OSM, OSR2, OST4, OSTC, OSTF1, OSTM1, OTOGL, OTOP2, OTOP3, OTOR, OTP, OTUB1, OTUB2,
OTUD1, OTUD3, OTUD4, OTUD5, OTUD6B, OTUD7A, OTUD7B, OTULIN, OTULINL, OTX1, OTX2, OVCA2, OXA1L, OXCT1, OXGR1, OXLD1, OXNAD1, OXR1, OXSM, OXSR1, OXTR, P2RX1, P2RX4, P2RX5, P2RX6,
P2RX7, P2RY11, P2RY14, P2RY2, P2RY8, P3H1, P3H3, P3H4, P4HA1, P4HA2, P4HB, P4HTM, PA2G4, PAAF1, PAAT, PABIR1, PABIR2, PABIR3, PABPC1, PABPC1L, PABPC4, PABPN1, PACC1, PACRG, PACRGL,
PACS1, PACS2, PACSIN1, PACSIN2, PACSIN3, PADI2, PAF1, PAFAH1B1, PAFAH1B2, PAFAH1B3, PAFAH2, PAG1, PAGR1, PAH, PAICS, PAIP1, PAIP2, PAIP2B, PAK1, PAK1IP1, PAK2, PAK3, PAK4, PAK6, PALB2,
PALD1, PALLD, PALM, PALM2AKAP2, PALM3, PALS1, PALS2, PAM, PAM16, PAN2, PAN3, PANK1, PANK2, PANK3, PANK4, PANO1, PANX1, PAOX, PAPLN, PAPOLA, PAPOLG, PAPSS1, PAQR3, PAQR4, PAQR6,
PAQR8, PAQR9, PARD3, PARD3B, PARD6A, PARD6B, PARD6G, PARG, PARK7, PARL, PARM1, PARN, PARP1, PARP10, PARP11, PARP12, PARP14, PARP15, PARP16, PARP2, PARP3, PARP4, PARP6, PARP8, PARP9,
PARPBP, PARS2, PARVA, PARVB, PARVG, PASK, PATJ, PATL1, PATL2, PATZ1, PAWR, PAX2, PAX5, PAX6, PAX7, PAX8, PAX9, PAXBP1, PAXIP1, PAXX, PBDC1, PBK, PBLD, PBRM1, PBX1,
PBX2, PBX3, PBX4, PBXIP1, PC, PCBD1, PCBD2, PCBP1, PCBP2, PCBP3, PCBP4, PCCA, PCCB, PCDH1, PCDH12, PCDH17, PCDH19, PCDH7, PCDH8, PCDH9, PCDHA1, PCDHA11, PCDHA2, PCDHA5, PCDHAC1,
PCDHB2, PCDHB8, PCDHGA11, PCDHGA6, PCDHGA9, PCDHGB3, PCDHGB5, PCDHGC3, PCED1A, PCED1B, PCF11, PCGF1, PCGF2, PCGF3, PCGF5, PCGF6, PCID2, PCIF1, PCK2, PCLAF, PCLO, PCM1, PCMT1, PCMTD1, PCMTD2,
PCNA, PCNP, PCNT, PCNX1, PCNX2, PCNX3, PCNX4, PCOLCE, PCOLCE2, PCP2, PCP4L1, PCSK1, PCSK2, PCSK4, PCSK5, PCSK6, PCSK7, PCTP, PCYOX1, PCYOX1L, PCYT1A, PCYT2, PDAP1, PDC, PDCD1,
PDCD10, PDCD11, PDCD1LG2, PDCD2, PDCD2L, PDCD4, PDCD5, PDCD6, PDCD6IP, PDCD7, PDCL, PDCL3, PDE11A, PDE12, PDE1B, PDE1C, PDE2A, PDE3A, PDE3B, PDE4A, PDE4B, PDE4C, PDE4D, PDE4DIP, PDE5A,
PDE6B, PDE6D, PDE7A, PDE7B, PDE8A, PDE9A, PDF, PDGFA, PDGFB, PDGFC, PDGFRA, PDGFRB, PDGFRL, PDHA1, PDHB, PDHX, PDIA3, PDIA4, PDIA5, PDIA6, PDIK1L, PDK1, PDK2, PDK3, PDLIM1,
PDLIM2, PDLIM4, PDLIM5, PDLIM7, PDP1, PDP2, PDPK1, PDPR, PDRG1, PDS5A, PDS5B, PDSS1, PDSS2, PDXDC1, PDXK, PDXP, PDZD11, PDZD2, PDZD7, PDZD8, PDZD9, PDZK1IP1, PDZRN3, PDZRN4, PEA15,
PEAK1, PEAK3, PEBP1, PEBP4, PECAM1, PECR, PEDS1, PEDS1-UBE2V1, PEF1, PEG10, PELI1, PELI2, PELI3, PELO, PELP1, PEMT, PENK, PEPD, PER1, PER2, PER3, PERM1, PERP, PES1, PET100,
PET117, PEX1, PEX10, PEX11A, PEX11B, PEX11G, PEX12, PEX13, PEX14, PEX16, PEX19, PEX2, PEX26, PEX3, PEX39, PEX5, PEX5L, PEX6, PEX7, PFAS, PFDN1, PFDN2, PFDN4, PFDN5, PFDN6,
PFKFB1, PFKFB2, PFKFB3, PFKFB4, PFKL, PFKM, PFKP, PFN1, PFN2, PFN4, PGAM1, PGAM2, PGAM5, PGAP1, PGAP2, PGAP3, PGAP4, PGAP6, PGBD1, PGBD2, PGBD3, PGBD4, PGCKA1, PGD, PGF,
PGGHG, PGGT1B, PGK1, PGLS, PGM1, PGM2, PGM2L1, PGM3, PGP, PGPEP1, PGR, PGRMC1, PGRMC2, PGS1, PHACTR2, PHACTR3, PHACTR4, PHAF1, PHAX, PHB1, PHB2, PHC1, PHC2, PHC3, PHETA1,
PHETA2, PHF1, PHF10, PHF11, PHF12, PHF13, PHF14, PHF19, PHF2, PHF20, PHF20L1, PHF21A, PHF21B, PHF23, PHF3, PHF5A, PHF6, PHF7, PHF8, PHGDH, PHIP, PHKA2, PHKB, PHKG1, PHKG2,
PHLDA1, PHLDA3, PHLDB1, PHLDB2, PHLDB3, PHLPP1, PHLPP2, PHOSPHO1, PHOSPHO2, PHOX2A, PHOX2B, PHPT1, PHRF1, PHTF1, PHTF2, PHYH, PHYHIPL, PHYKPL, PI16, PI4K2A, PI4K2B, PI4KA, PI4KB, PIAS1, PIAS2,
PIAS3, PIAS4, PIBF1, PICALM, PICK1, PIDD1, PIERCE1, PIERCE2, PIEZO1, PIEZO2, PIF1, PIGA, PIGB, PIGBOS1, PIGC, PIGF, PIGG, PIGH, PIGK, PIGL, PIGM, PIGN, PIGO, PIGP, PIGQ,
PIGS, PIGT, PIGU, PIGV, PIGW, PIGX, PIGY, PIGZ, PIH1D1, PIH1D2, PIK3AP1, PIK3C2A, PIK3C2B, PIK3C3, PIK3CA, PIK3CB, PIK3CD, PIK3CG, PIK3IP1, PIK3R1, PIK3R2, PIK3R3, PIK3R4, PIK3R5, PIK3R6,
PIKFYVE, PILRB, PIM1, PIM2, PIM3, PIMREG, PIN1, PIN4, PINK1, PINLYP, PINX1, PIP, PIP4K2A, PIP4K2B, PIP4K2C, PIP4P1, PIP5K1A, PIP5K1C, PIP5KL1, PIPOX, PIRT, PISD, PITHD1, PITPNA, PITPNB,
PITPNC1, PITPNM1, PITPNM2, PITPNM3, PITRM1, PITX1, PITX2, PITX3, PIWIL2, PIWIL4, PJA1, PJA2, PJVK, PKD1, PKD1L2, PKD1L3, PKD2, PKD2L2, PKDCC, PKIA, PKIB, PKIG, PKM, PKMYT1, PKN1,
PKN2, PKN3, PKNOX1, PKP1, PKP3, PKP4, PLA1A, PLA2G12A, PLA2G15, PLA2G1B, PLA2G4A, PLA2G4B, PLA2G4C, PLA2G4D, PLA2G6, PLAA, PLAAT1, PLAAT3, PLAAT4, PLAAT5, PLAC8, PLAC9, PLAG1, PLAGL1, PLAGL2,
PLAT, PLAU, PLAUR, PLB1, PLBD1, PLBD2, PLCB1, PLCB2, PLCB3, PLCB4, PLCD1, PLCD3, PLCD4, PLCE1, PLCG1, PLCG2, PLCH1, PLCH2, PLCL1, PLCL2, PLCXD1, PLCXD2, PLD1, PLD2, PLD3,
PLD6, PLEC, PLEK, PLEK2, PLEKHA1, PLEKHA2, PLEKHA3, PLEKHA4, PLEKHA5, PLEKHA7, PLEKHA8, PLEKHB1, PLEKHB2, PLEKHF1, PLEKHF2, PLEKHG1, PLEKHG2, PLEKHG3, PLEKHG4, PLEKHG4B, PLEKHG5, PLEKHG6, PLEKHG7, PLEKHH1, PLEKHH2,
PLEKHH3, PLEKHJ1, PLEKHM1, PLEKHM2, PLEKHM3, PLEKHN1, PLEKHO1, PLEKHO2, PLGRKT, PLIN2, PLIN3, PLIN4, PLK1, PLK2, PLK3, PLK4, PLK5, PLLP, PLN, PLOD1, PLOD3, PLP2, PLPBP, PLPP1, PLPP2,
PLPP5, PLPP6, PLPPR2, PLRG1, PLS1, PLS3, PLSCR1, PLSCR2, PLSCR3, PLSCR4, PLTP, PLXDC1, PLXDC2, PLXNA2, PLXNA3, PLXNA4, PLXNB1, PLXNB2, PLXNB3, PLXNC1, PLXND1, PM20D1, PM20D2, PMAIP1, PMCH,
PMEL, PMEPA1, PMF1, PMFBP1, PML, PMM1, PMM2, PMP22, PMPCA, PMPCB, PMS1, PMS2, PMVK, PNCK, PNISR, PNKD, PNKP, PNMA1, PNMA2, PNMA5, PNMA8A, PNMA8B, PNMA8C, PNMT, PNN,
PNO1, PNOC, PNP, PNPLA2, PNPLA4, PNPLA6, PNPLA7, PNPLA8, PNPO, PNPT1, PNRC1, PNRC2, POC1A, POC1B, POC1B-GALNT4, POC5, PODXL, PODXL2, POFUT1, POFUT2, POFUT3, POFUT4, POGK, POGLUT1, POGLUT2,
POGZ, POLA1, POLA2, POLB, POLD1, POLD2, POLD3, POLD4, POLDIP2, POLDIP3, POLE, POLE2, POLE3, POLE4, POLG, POLG2, POLH, POLI, POLK, POLL, POLM, POLN, POLQ, POLR1A, POLR1B,
POLR1C, POLR1D, POLR1E, POLR1F, POLR1G, POLR1H, POLR2A, POLR2B, POLR2C, POLR2D, POLR2E, POLR2F, POLR2G, POLR2H, POLR2I, POLR2K, POLR2L, POLR2M, POLR3A, POLR3B, POLR3C, POLR3D, POLR3E, POLR3F, POLR3G,
POLR3GL, POLR3H, POLR3K, POLRMT, POM121, POM121C, POM121L12, POM121L2, POMGNT1, POMGNT2, POMK, POMP, POMT1, POMT2, PON2, PON3, POP1, POP4, POP5, POP7, POPDC1, POPDC3, POR, PORCN, POSTN,
POT1, POU2AF1, POU2AF2, POU2AF3, POU2F1, POU2F2, POU2F3, POU3F1, POU4F1, POU5F1, POU6F1, POU6F2, PPA1, PPA2, PPAN, PPARA, PPARD, PPARG, PPARGC1B, PPAT, PPCDC, PPCS, PPDPF, PPEF1, PPEF2,
PPFIA1, PPFIA2, PPFIA3, PPFIA4, PPFIBP1, PPFIBP2, PPHLN1, PPIA, PPIB, PPID, PPIE, PPIF, PPIG, PPIH, PPIL1, PPIL2, PPIL3, PPIL4, PPIL6, PPIP5K2, PPL, PPM1A, PPM1B, PPM1D, PPM1F,
PPM1G, PPM1H, PPM1J, PPM1K, PPM1L, PPM1M, PPM1N, PPME1, PPOX, PPP1CA, PPP1CB, PPP1CC, PPP1R10, PPP1R11, PPP1R12A, PPP1R12B, PPP1R12C, PPP1R13B, PPP1R13L, PPP1R14B, PPP1R14C, PPP1R15A, PPP1R15B, PPP1R16A, PPP1R16B,
PPP1R17, PPP1R18, PPP1R1A, PPP1R1B, PPP1R2, PPP1R21, PPP1R26, PPP1R35, PPP1R36, PPP1R37, PPP1R3B, PPP1R3C, PPP1R3D, PPP1R3E, PPP1R3F, PPP1R3G, PPP1R42, PPP1R7, PPP1R8, PPP1R9A, PPP1R9B, PPP2CA, PPP2CB, PPP2R1A, PPP2R1B,
PPP2R2A, PPP2R2B, PPP2R2D, PPP2R3A, PPP2R3B, PPP2R3C, PPP2R5A, PPP2R5B, PPP2R5C, PPP2R5D, PPP2R5E, PPP3CA, PPP3CB, PPP3CC, PPP3R1, PPP4C, PPP4R1, PPP4R2, PPP4R3A, PPP4R3B, PPP4R4, PPP5C, PPP5D1P, PPP6C, PPP6R1,
PPP6R2, PPP6R3, PPRC1, PPT1, PPT2, PPTC7, PPWD1, PQBP1, PRADC1, PRAF2, PRAG1, PRAME, PRC1, PRCC, PRCD, PRCP, PRDM1, PRDM10, PRDM11, PRDM13, PRDM14, PRDM15, PRDM2, PRDM4, PRDM5,
PRDM8, PRDX1, PRDX2, PRDX4, PRDX5, PRDX6, PREB, PRELID1, PRELID2, PRELID3A, PRELID3B, PREP, PREPL, PREX1, PRF1, PRH1, PRICKLE1, PRICKLE2, PRICKLE3, PRICKLE4, PRIM1, PRIM2, PRIMA1, PRIMPOL, PRKAA1,
PRKAB1, PRKAB2, PRKACA, PRKACB, PRKAG1, PRKAG2, PRKAR1A, PRKAR1B, PRKAR2A, PRKCA, PRKCB, PRKCD, PRKCE, PRKCG, PRKCH, PRKCI, PRKCQ, PRKCSH, PRKCZ, PRKD2, PRKD3, PRKDC, PRKG1, PRKN, PRKRA,
PRKRIP1, PRKX, PRLHR, PRLR, PRMT1, PRMT2, PRMT2IP, PRMT3, PRMT5, PRMT6, PRMT7, PRMT9, PRND, PRNP, PRNT, PROC, PROCA1, PROCR, PROKR1, PROM1, PRORP, PROS1, PROSER1, PROSER2, PROSER3,
PROX1, PRP4K, PRPF18, PRPF19, PRPF3, PRPF31, PRPF38A, PRPF38B, PRPF39, PRPF4, PRPF40A, PRPF40B, PRPF6, PRPF8, PRPH, PRPS1, PRPS2, PRPSAP1, PRPSAP2, PRR11, PRR12, PRR13, PRR14, PRR14L, PRR15,
PRR15L, PRR16, PRR19, PRR27, PRR29, PRR3, PRR34, PRR35, PRR36, PRR4, PRR5, PRR5-ARHGAP8, PRR5L, PRR7, PRRC1, PRRC2A, PRRC2B, PRRC2C, PRRG2, PRRT1, PRRT2, PRRT3, PRRX1, PRSS12, PRSS16,
PRSS22, PRSS27, PRSS3, PRSS33, PRSS36, PRSS48, PRSS51, PRSS55, PRSS56, PRSS57, PRTFDC1, PRTG, PRTN3, PRUNE1, PRUNE2, PRXL2A, PRXL2B, PRXL2C, PSAP, PSAT1, PSCA, PSD, PSD2, PSD3, PSD4,
PSEN1, PSEN2, PSENEN, PSIP1, PSKH1, PSKH2, PSMA1, PSMA2, PSMA3, PSMA4, PSMA5, PSMA6, PSMA7, PSMA8, PSMB1, PSMB10, PSMB2, PSMB3, PSMB4, PSMB5, PSMB6, PSMB7, PSMB8, PSMB9, PSMC1,
PSMC2, PSMC3, PSMC3IP, PSMC4, PSMC5, PSMC6, PSMD1, PSMD10, PSMD11, PSMD12, PSMD13, PSMD14, PSMD2, PSMD3, PSMD4, PSMD5, PSMD6, PSMD7, PSMD8, PSMD9, PSME1, PSME2, PSME3, PSME3IP1, PSME4,
PSMF1, PSMG1, PSMG2, PSMG3, PSMG4, PSORS1C1, PSPC1, PSPH, PSRC1, PSTK, PSTPIP1, PSTPIP2, PTAR1, PTBP1, PTBP2, PTBP3, PTCD1, PTCD2, PTCD3, PTCH1, PTCH2, PTCHD3, PTCRA, PTDSS1, PTDSS2,
PTEN, PTER, PTGDR, PTGER2, PTGER3, PTGER4, PTGES, PTGES2, PTGES3, PTGES3L, PTGFRN, PTGR1, PTGR2, PTGR3, PTGS1, PTGS2, PTH1R, PTH2, PTH2R, PTHLH, PTK2, PTK2B, PTK6, PTK7, PTMA,
PTMS, PTOV1, PTP4A1, PTP4A2, PTP4A3, PTPA, PTPDC1, PTPMT1, PTPN1, PTPN11, PTPN12, PTPN13, PTPN14, PTPN18, PTPN2, PTPN21, PTPN22, PTPN23, PTPN4, PTPN6, PTPN7, PTPN9, PTPRA, PTPRC, PTPRCAP,
PTPRD, PTPRE, PTPRF, PTPRJ, PTPRK, PTPRM, PTPRN, PTPRO, PTPRQ, PTPRR, PTPRS, PTPRT, PTPRU, PTPRZ1, PTRH1, PTRH2, PTRHD1, PTS, PTTG1, PTTG1IP, PUDP, PUF60, PUM1, PUM2, PUM3,
PURA, PURB, PURG, PUS1, PUS10, PUS3, PUS7, PUS7L, PUSL1, PVALB, PVR, PVRIG, PWP1, PWP2, PWWP2A, PWWP2B, PWWP3A, PXDC1, PXK, PXMP2, PXMP4, PXN, PXT1, PXYLP1, PYCARD,
PYCR1, PYCR2, PYCR3, PYGB, PYGL, PYGM, PYGO1, PYGO2, PYHIN1, PYM1, PYROXD1, PYROXD2, PYURF, PYY, QARS1, QDPR, QKI, QNG1, QPCT, QPCTL, QRFP, QRICH1, QRICH2, QRSL1, QSER1,
QSOX1, QSOX2, QTGAL, QTMAN, QTRT1, QTRT2, R3HCC1, R3HCC1L, R3HDM1, R3HDM2, R3HDM4, RAB10, RAB11A, RAB11B, RAB11FIP1, RAB11FIP2, RAB11FIP3, RAB11FIP4, RAB11FIP5, RAB12, RAB13, RAB14, RAB15, RAB17, RAB18,
RAB19, RAB1A, RAB1B, RAB20, RAB21, RAB22A, RAB23, RAB24, RAB26, RAB27A, RAB27B, RAB28, RAB29, RAB2A, RAB2B, RAB30, RAB31, RAB33A, RAB33B, RAB34, RAB35, RAB37, RAB39A, RAB39B, RAB3A,
RAB3D, RAB3GAP1, RAB3GAP2, RAB3IL1, RAB3IP, RAB40B, RAB40C, RAB42, RAB43, RAB4A, RAB4B, RAB5A, RAB5B, RAB5C, RAB5IF, RAB6A, RAB6B, RAB7A, RAB8A, RAB8B, RAB9A, RABAC1, RABEP1, RABEP2, RABEPK,
RABGAP1, RABGAP1L, RABGEF1, RABGGTA, RABGGTB, RABIF, RABL2A, RABL2B, RABL3, RABL6, RAC1, RAC2, RAC3, RACGAP1, RACK1, RAD1, RAD17, RAD18, RAD21, RAD21L1, RAD23A, RAD23B, RAD50, RAD51, RAD51AP1,
RAD51B, RAD51C, RAD51D, RAD52, RAD54B, RAD54L, RAD9A, RAD9B, RADIL, RADX, RAE1, RAET1G, RAET1L, RAF1, RAG1, RAG2, RAI1, RAI14, RALA, RALB, RALBP1, RALGAPA1, RALGAPA2, RALGAPB, RALGDS,
RALGPS1, RALGPS2, RALY, RALYL, RAMAC, RAMP1, RAMP2, RAMP3, RAN, RANBP1, RANBP10, RANBP17, RANBP2, RANBP3, RANBP6, RANBP9, RANGAP1, RANGRF, RAP1A, RAP1B, RAP1GAP, RAP1GAP2, RAP1GDS1, RAP2A, RAP2B,
RAP2C, RAPGEF1, RAPGEF2, RAPGEF3, RAPGEF6, RAPGEFL1, RAPH1, RARA, RARG, RARRES1, RARS1, RARS2, RASA1, RASA2, RASAL1, RASAL2, RASAL3, RASD1, RASD2, RASGEF1A, RASGEF1B, RASGEF1C, RASGRF2, RASGRP1, RASGRP2,
RASGRP3, RASGRP4, RASIP1, RASL10A, RASL11A, RASL11B, RASSF1, RASSF10, RASSF2, RASSF3, RASSF4, RASSF5, RASSF7, RASSF8, RAVER2, RB1, RB1CC1, RBAK, RBAK-RBAKDN, RBBP4, RBBP5, RBBP6, RBBP7, RBBP8, RBBP8NL,
RBBP9, RBCK1, RBFA, RBFOX2, RBFOX3, RBIS, RBKS, RBL1, RBL2, RBM10, RBM11, RBM12, RBM12B, RBM14, RBM15, RBM15B, RBM17, RBM18, RBM19, RBM20, RBM22, RBM23, RBM25, RBM26, RBM27,
RBM28, RBM3, RBM33, RBM34, RBM38, RBM39, RBM4, RBM42, RBM43, RBM44, RBM45, RBM46, RBM47, RBM48, RBM4B, RBM5, RBM6, RBM7, RBM8A, RBMS1, RBMS3, RBMX, RBMX2, RBMXL1, RBP1,
RBP4, RBP5, RBPJ, RBPMS, RBSN, RBX1, RC3H1, RC3H2, RCAN1, RCAN2, RCAN3, RCBTB1, RCBTB2, RCC1, RCC1L, RCC2, RCCD1, RCE1, RCHY1, RCL1, RCN1, RCN2, RCN3, RCOR1, RCOR3,
RCSD1, RDH10, RDH11, RDH12, RDH13, RDH14, RDH5, RDM1, RDX, REC114, REC8, RECK, RECQL, RECQL4, RECQL5, REEP1, REEP2, REEP3, REEP4, REEP5, REEP6, REG1A, REG3G, REG4, REL,
RELA, RELB, RELCH, RELL1, RELL2, RELN, RELT, REPIN1, REPS1, RER1, RERE, RERG, RERGL, RESF1, REST, RET, RETREG1, RETREG2, RETREG3, RETSAT, REV1, REV3L, REX1BD, REXO1, REXO2,
REXO4, REXO5, RFC1, RFC2, RFC3, RFC4, RFC5, RFESD, RFFL, RFK, RFLNA, RFNG, RFPL2, RFT1, RFTN1, RFWD3, RFX1, RFX2, RFX3, RFX4, RFX5, RFX7, RFX8, RFXANK, RFXAP,
RGCC, RGL1, RGL2, RGL4, RGMA, RGMB, RGP1, RGS1, RGS10, RGS11, RGS12, RGS14, RGS16, RGS17, RGS19, RGS2, RGS22, RGS3, RGS5, RGS6, RGS7, RGS7BP, RGS8, RGS9, RGS9BP,
RGSL1, RHBDD1, RHBDD2, RHBDD3, RHBDF1, RHBDF2, RHBDL1, RHBDL3, RHCE, RHEB, RHEBL1, RHEX, RHNO1, RHO, RHOA, RHOB, RHOBTB2, RHOBTB3, RHOC, RHOD, RHOF, RHOG, RHOH, RHOQ, RHOT1,
RHOT2, RHOU, RHOV, RHPN1, RHPN2, RIBC1, RIBC2, RIC1, RIC8A, RIC8B, RICTOR, RIDA, RIF1, RIGI, RILP, RILPL1, RILPL2, RIMBP2, RIMKLA, RIMKLB, RIMOC1, RIMS1, RIMS2, RIMS3, RIMS4,
RIN1, RIN3, RING1, RINL, RINT1, RIOK1, RIOK2, RIOK3, RIOX1, RIOX2, RIPK1, RIPK2, RIPK3, RIPK4, RIPOR1, RIPOR2, RIPPLY2, RIT1, RIT2, RITA1, RLBP1, RLF, RLIG1, RLIM, RLN1,
RMC1, RMDN1, RMDN2, RMDN3, RMI1, RMI2, RMND1, RMND5A, RMND5B, RMP64, RNASE11, RNASE13, RNASE4, RNASE6, RNASEH1, RNASEH2A, RNASEH2B, RNASEH2C, RNASEK, RNASEK-C17orf49, RNASEL, RNASET2, RND1, RND2, RNF10,
RNF103, RNF11, RNF111, RNF112, RNF113A, RNF114, RNF115, RNF121, RNF122, RNF123, RNF125, RNF126, RNF13, RNF130, RNF135, RNF138, RNF139, RNF14, RNF141, RNF144A, RNF144B, RNF145, RNF146, RNF149, RNF150,
RNF151, RNF152, RNF157, RNF166, RNF167, RNF168, RNF169, RNF170, RNF181, RNF185, RNF187, RNF19A, RNF19B, RNF2, RNF20, RNF207, RNF212, RNF213, RNF214, RNF215, RNF216, RNF220, RNF222, RNF227, RNF24,
RNF25, RNF26, RNF31, RNF32, RNF34, RNF38, RNF39, RNF4, RNF40, RNF41, RNF43, RNF44, RNF5, RNF6, RNF7, RNF8, RNFT1, RNFT2, RNGTT, RNH1, RNLS, RNMT, RNPC3, RNPEP, RNPEPL1,
RNPS1, RO60, ROBO1, ROBO2, ROBO3, ROCK1, ROCK2, ROGDI, ROM1, ROMO1, ROPN1L, ROR1, ROR2, RORA, RORB, RP1, RP2, RP9, RPA1, RPA2, RPA3, RPAIN, RPAP1, RPAP2, RPAP3,
RPE, RPF1, RPF2, RPGR, RPGRIP1, RPGRIP1L, RPH3A, RPH3AL, RPIA, RPL10, RPL10A, RPL11, RPL12, RPL13, RPL13A, RPL14, RPL15, RPL17, RPL17-C18orf32, RPL18, RPL18A, RPL19, RPL21, RPL22, RPL22L1,
RPL23, RPL23A, RPL24, RPL26, RPL26L1, RPL27, RPL27A, RPL28, RPL29, RPL3, RPL30, RPL31, RPL32, RPL34, RPL35, RPL35A, RPL36, RPL36A, RPL36A-HNRNPH2, RPL36AL, RPL37, RPL37A, RPL38, RPL39, RPL39L,
RPL3L, RPL4, RPL41, RPL5, RPL6, RPL7, RPL7A, RPL7L1, RPL8, RPL9, RPLP0, RPLP1, RPLP2, RPN1, RPN2, RPP14, RPP21, RPP25, RPP25L, RPP30, RPP38, RPP40, RPRD1A, RPRD1B, RPRD2,
RPRM, RPRML, RPS10, RPS10-NUDT3, RPS11, RPS12, RPS13, RPS14, RPS15, RPS15A, RPS16, RPS17, RPS18, RPS19, RPS19BP1, RPS2, RPS20, RPS21, RPS23, RPS24, RPS25, RPS26, RPS27, RPS27A, RPS27L,
RPS28, RPS29, RPS3, RPS3A, RPS4X, RPS4Y1, RPS5, RPS6, RPS6KA1, RPS6KA2, RPS6KA3, RPS6KA4, RPS6KA5, RPS6KB1, RPS6KB2, RPS6KC1, RPS6KL1, RPS7, RPS8, RPS9, RPSA, RPTOR, RPUSD1, RPUSD2, RPUSD3,
RPUSD4, RRAD, RRAGA, RRAGB, RRAGC, RRAGD, RRAS, RRAS2, RRBP1, RREB1, RRM1, RRM2, RRM2B, RRN3, RRP1, RRP12, RRP15, RRP1B, RRP36, RRP7A, RRP8, RRP9, RRS1, RSAD1, RSAD2,
RSBN1, RSBN1L, RSF1, RSL1D1, RSL24D1, RSPH1, RSPH14, RSPH3, RSPH4A, RSPH9, RSPO1, RSPO2, RSPO3, RSPRY1, RSRC1, RSRC2, RSRP1, RSU1, RTBDN, RTCA, RTCB, RTEL1, RTEL1-TNFRSF6B, RTF1, RTF2,
RTKN, RTKN2, RTL10, RTL3, RTL5, RTL6, RTL8A, RTL8B, RTL8C, RTL9, RTN1, RTN2, RTN3, RTN4, RTN4IP1, RTN4R, RTN4RL2, RTP4, RTP5, RTRAF, RTTN, RUBCN, RUBCNL, RUFY1, RUFY2,
RUFY3, RUMY1, RUNDC1, RUNDC3A, RUNDC3B, RUNX1, RUNX1T1, RUNX2, RUNX3, RUSC1, RUSC2, RUSF1, RUVBL1, RUVBL2, RWDD1, RWDD2A, RWDD2B, RWDD3, RWDD4, RXFP2, RXRB, RXYLT1, RYBP, RYK, RYR1,
RYR2, RYR3, S100A10, S100A11, S100A14, S100A2, S100A4, S100A5, S100A6, S100A7A, S100A8, S100B, S100PBP, S100Z, S1PR1, S1PR2, S1PR3, S1PR4, S1PR5, SAA1, SAAL1, SAC3D1, SACK1A, SACK1D, SACK1E,
SACK1G, SACK1H, SACM1L, SACS, SAE1, SAFB, SAFB2, SAG, SALL1, SALL2, SALL4, SAMD10, SAMD11, SAMD12, SAMD13, SAMD14, SAMD15, SAMD3, SAMD4A, SAMD4B, SAMD5, SAMD8, SAMD9, SAMD9L, SAMHD1,
SAMM50, SAMSN1, SAMTOR, SANBR, SAP130, SAP18, SAP25, SAP30, SAP30BP, SAP30L, SAPCD2, SAR1A, SAR1B, SARAF, SARDH, SARM1, SARNP, SARS1, SARS2, SART1, SART3, SASH1, SASH3, SASS6, SAT1,
SAT2, SATB1, SATB2, SAV1, SAXO1, SAXO2, SAXO4, SAXO5, SAXO6, SAYSD1, SBDS, SBF1, SBF2, SBK3, SBNO1, SBNO2, SC5D, SCAF1, SCAF11, SCAF4, SCAF8, SCAI, SCAMP1, SCAMP2, SCAMP3,
SCAMP4, SCAMP5, SCAND1, SCAND3, SCAP, SCAPER, SCARB1, SCARB2, SCARF1, SCARF2, SCCPDH, SCD, SCD5, SCFD1, SCFD2, SCG2, SCG3, SCG5, SCGB2B2, SCHIP1, SCIN, SCLT1, SCLY, SCMH1, SCML1,
SCML2, SCML4, SCN1A, SCN3A, SCN3B, SCN4B, SCN5A, SCN7A, SCN8A, SCN9A, SCNM1, SCNN1A, SCNN1B, SCNN1D, SCNN1G, SCO1, SCO2, SCOC, SCP2, SCPEP1, SCRIB, SCRN1, SCRN2, SCRN3, SCRT1,
SCRT2, SCTR, SCUBE1, SCUBE2, SCUBE3, SCYL1, SCYL2, SCYL3, SDAD1, SDC1, SDC2, SDCBP, SDCBP2, SDCCAG8, SDE2, SDF2, SDF2L1, SDF4, SDHA, SDHAF1, SDHAF2, SDHAF3, SDHAF4, SDHB, SDHC,
SDHD, SDK1, SDK2, SDR16C5, SDR39U1, SDR42E1, SDSL, SEC11A, SEC11C, SEC13, SEC14L1, SEC14L2, SEC14L3, SEC14L5, SEC16A, SEC16B, SEC22A, SEC22B, SEC22C, SEC23A, SEC23B, SEC23IP, SEC24A, SEC24B, SEC24C,
SEC24D, SEC31A, SEC31B, SEC61A1, SEC61A2, SEC61B, SEC61G, SEC62, SEC63, SECISBP2, SECISBP2L, SECTM1, SEH1L, SEL1L, SEL1L2, SEL1L3, SELENBP1, SELENOF, SELENOH, SELENOI, SELENOK, SELENOM, SELENOO, SELENOP, SELENOS,
SELENOT, SELENOV, SELENOW, SELL, SELPLG, SEM1, SEMA3B, SEMA3C, SEMA3D, SEMA3E, SEMA3G, SEMA4A, SEMA4B, SEMA4C, SEMA4D, SEMA4F, SEMA4G, SEMA5B, SEMA6A, SEMA6C, SEMA7A, SEMG1, SENP1, SENP2, SENP3,
SENP5, SENP6, SENP7, SENP8, SEPHS1, SEPHS2, SEPSECS, SEPTIN1, SEPTIN10, SEPTIN11, SEPTIN2, SEPTIN3, SEPTIN4, SEPTIN5, SEPTIN6, SEPTIN7, SEPTIN8, SEPTIN9, SERAC1, SERBP1, SERF2, SERGEF, SERHL2, SERINC1, SERINC2,
SERINC3, SERINC4, SERINC5, SERP1, SERP2, SERPINA10, SERPINA12, SERPINA5, SERPINB1, SERPINB6, SERPINB8, SERPINB9, SERPINE1, SERPINE2, SERPINE3, SERPINF1, SERPING1, SERPINH1, SERPINI1, SERTAD1, SERTAD2, SERTAD3, SERTAD4, SESN1, SESN2,
SESN3, SESTD1, SET, SETBP1, SETD1A, SETD1B, SETD2, SETD3, SETD4, SETD5, SETD6, SETD7, SETD9, SETDB1, SETDB2, SETMAR, SETX, SEZ6, SEZ6L, SEZ6L2, SF1, SF3A1, SF3A2, SF3A3, SF3B1,
SF3B2, SF3B3, SF3B4, SF3B5, SF3B6, SFI1, SFMBT1, SFMBT2, SFPQ, SFR1, SFRP1, SFRP2, SFRP4, SFSWAP, SFT2D1, SFT2D2, SFT2D3, SFTA2, SFTPA1, SFTPC, SFXN1, SFXN2, SFXN3, SFXN4, SFXN5,
SGCA, SGCB, SGCE, SGF29, SGIP1, SGK1, SGK3, SGMS1, SGMS2, SGO1, SGO2, SGPL1, SGPP1, SGSH, SGSM1, SGSM2, SGSM3, SGTA, SGTB, SH2B1, SH2B2, SH2B3, SH2D1A, SH2D2A, SH2D3A,
SH2D3C, SH2D4A, SH2D4B, SH2D5, SH2D6, SH2D7, SH3BGR, SH3BGRL, SH3BGRL3, SH3BP1, SH3BP2, SH3BP4, SH3BP5, SH3BP5L, SH3GL1, SH3GL3, SH3GLB1, SH3GLB2, SH3KBP1, SH3PXD2A, SH3PXD2B, SH3RF1, SH3RF2, SH3RF3, SH3TC1,
SH3TC2, SH3YL1, SHANK1, SHANK2, SHANK3, SHARPIN, SHB, SHBG, SHC1, SHC2, SHC3, SHC4, SHCBP1, SHD, SHE, SHF, SHFL, SHH, SHISA2, SHISA4, SHISA5, SHISA9, SHISAL1, SHISAL2A, SHKBP1,
SHLD1, SHLD2, SHLD3, SHMT1, SHMT2, SHOC1, SHOC2, SHOX2, SHPK, SHPRH, SHQ1, SHROOM1, SHROOM3, SHROOM4, SHTN1, SI, SIAE, SIAH1, SIAH2, SIDT1, SIDT2, SIGIRR, SIGLEC12, SIGLEC15, SIGLEC6,
SIGLEC9, SIGMAR1, SIK2, SIK3, SIKE1, SIL1, SIM1, SIM2, SIN3A, SIN3B, SINHCAF, SIPA1, SIPA1L1, SIPA1L3, SIRAL1, SIRAL2, SIRPA, SIRPB1, SIRPD, SIRPG, SIRT1, SIRT2, SIRT3, SIRT4, SIRT5,
SIRT6, SIRT7, SIT1, SIVA1, SIX1, SIX3, SIX4, SIX5, SKA1, SKA2, SKA3, SKAP1, SKAP2, SKI, SKIC2, SKIC3, SKIC8, SKIDA1, SKIL, SKOR1, SKP1, SKP2, SLA, SLA2, SLAIN1,
SLAIN2, SLAMF1, SLAMF6, SLAMF7, SLAMF8, SLBP, SLC10A3, SLC10A7, SLC11A1, SLC11A2, SLC12A1, SLC12A2, SLC12A4, SLC12A5, SLC12A6, SLC12A7, SLC12A8, SLC12A9, SLC13A4, SLC13A5, SLC14A1, SLC15A3, SLC15A4, SLC16A1, SLC16A10,
SLC16A11, SLC16A12, SLC16A13, SLC16A14, SLC16A2, SLC16A3, SLC16A5, SLC16A6, SLC16A7, SLC16A8, SLC16A9, SLC17A3, SLC17A5, SLC17A6, SLC17A7, SLC17A9, SLC18B1, SLC19A1, SLC19A2, SLC19A4P, SLC1A2, SLC1A4, SLC1A5, SLC1A6, SLC20A1

Transcription factor: STAT5B (signal transducer and activator of transcription 5B)
